# Hox gene complex (HOX-C)

Organism: Drosophila melanogaster
Source: FlyBase gene groups

Bithorax complex (BX-C) (3):
abd-A Ubx Abd-B

Antennapedia complex (ANT-C) (5):
pb, Antp, Scr, Dfd, lab

Identifier: FBgg0000363
Child terms with annotated genes: Bithorax complex (BX-C) (3); Antennapedia complex (ANT-C) (5)
